Organism: Mus musculus
Source: singleCellBase
Tissue: Brain

Markers, PMID 31539496 (4):
- Agp4
- Apoe (apolipoprotein E)
- Gfap (glial fibrillary acidic protein)
- Id3 (inhibitor of DNA binding 3)

Cell type: Astrocyte-like cells, Brain
Papers: Rapid Generation of Somatic Mouse Mosaics with Locus-Specific, Stably Integrated Transgenic Elements
